Erythroid progenitor cell, Fetal liver
Mus musculus, CellMarker 2.0

Cell Ontology: CL:0000038
Papers: Comparative analysis of cell lineage differentiation during hepatogenesis in humans and mice at the single-cell transcriptome level. Cell research 2020 (PMID 32690901)
Tissue: Fetal liver
Condition: normal

Marker genes (2):
- Gata1 (GATA binding protein 1): experiment (PMID 32690901)
- Kit (Kit proto-oncogene receptor tyrosine kinase): experiment (PMID 32690901)
